Organism: Caenorhabditis elegans
Source: Alliance of Genome Resources disease annotations
Evidence codes: IEA electronic annotation

Associated genes (1):
- vab-19 (ANK_REP_REGION domain-containing protein): implicated via orthology, IEA based on KANK2 (Hsa)

Disease: palmoplantar keratoderma and woolly hair
A nonepidermolytic palmoplantar keratoderma characterized by striate palmoplantar keratoderma, sparse and woolly hair, leukonychia, and the absence of cardiomyopathy symptoms or findings on echocardiography and electrocardiogram that has material basis in homozygous mutation in the KANK2 gene on chromosome 19p13.2.
Identifier: DOID:0070554
Synonyms: keratoderma with woolly hair type IV; PPKWH; SFWHS; Skin Fragility-Woolly Hair Syndrome; woolly hair-palmoplantar keratoderma syndrome type 4
Parent terms: is a nonepidermolytic palmoplantar keratoderma; is a autosomal recessive disease; is a familial woolly hair syndrome
